Organism: Mus musculus
Source: Gene Ontology annotations
Aspect: biological process
Evidence codes: IEA electronic annotation; IGI genetic interaction; IMP mutant phenotype; ISO sequence orthology

Genes annotated directly (7):
- Psen1 (presenilin 1): acts upstream of or within, IGI with Psen2 PMID:15122901 | involved in, IEA
- Csf1r (colony stimulating factor 1 receptor): involved in, IEA
- Runx1 (runt related transcription factor 1): involved in, ISO
- Psen2 (presenilin 2): acts upstream of or within, IGI with Psen1 PMID:15122901 | involved in, IEA
- Kit (Kit proto-oncogene receptor tyrosine kinase): acts upstream of or within, IMP (results in acquisition of features of mast cell) PMID:18258601
- Hhex (hematopoietically expressed homeobox): acts upstream of or within, IMP PMID:11027604
- Spi1 (Spi-1 proto-oncogene): acts upstream of or within, IMP PMID:9133423 | involved in, IEA; ISO

Further genes annotated to more specific terms (175):
Pafah1b1, Cebpa, Pirb, Il15, Ltbr, Slc4a2, Fosl2, Fam3c, Casp8, Clpb, Gba1, Vps54, Lef1, Jagn1, Spib, Bbln, Traf6, L3mbtl3, Tnfsf11, Tcirg1, Fam20c, Vegfa, Npm1, Rxra, Gpc3,
Cd300lf, Gab3, Efna2, Notch2, Ift80, Sh3pxd2a, P2rx5, Ubd, Sbno2, Rbpj, Crb1, Trf, Gpr183, Qki, Ccser1, Ccdc39, Vps13a, Itgb1, Lbr, Nr3c1, Naglu, Fabp1, Snx10, Il3ra, Kdm1a,
Tnfrsf11a, Tgfbr2, Gata2, Tyrobp, Large1, Cd4, Ireb2, Batf3, Tnf, Mef2c, Cd109, Mitf, Socs1, Lyn, Jun, Mir25, Epsti1, Il4, Thoc5, Il3, Itgam, Nfatc1, Cd81, Nkx2-3, Il31ra,
Pparg, Il25, Gm12610, Ostm1, Srp54a, Ocstamp, Tspan2, Ifi207, Ca2, Bap1, Atp6ap1, Taok3, Tal1, Chuk, Itga9, Itgb8, F2rl1, Lrrk1, Cbfa2t3, Tcta, Farp2, Ucp2, Abcg2, Ap3b1, Mfsd8,
Csf1, Calcr, Tgfb1, App, Cited2, Oscar, Batf2, Sirt1, Batf, Nfix, Il17c, Csf2, Irf4, Pir, Fcer1g, Igsf23, Ctnnb1, Dcstamp, Csf3, Itgb6, Gata3, Tlr2, Nkap, Dhrs7b, Camk4,
Ndp, Bmp2, Gulp1, Junb, Ccr7, Plcb1, Cflar, Myh9, Nrros, Sp3, Ifng, Diaph3, Ccl19, Tfrc, Il1rl1, Epha2, Arid3c, Myd88, Gusb, Il5, Srp54c, Adam8, Relb, Trem2, Glo1,
Ighe, Atraid, Tnfsf9, Fasn, Cebpe, Eif2ak1, Gimap3, Il5ra, Src, Il33, Enpp1, Anxa2, Stat5a, Ccn4, Bmp4, Foxp1, Zfpm1, Mapk14, Prtn3, Med1, Gab2, Gata1, Gimap5, Tlr4, Gmpr2

GO term: myeloid leukocyte differentiation
The process in which a relatively unspecialized myeloid precursor cell acquires the specialized features of any cell of the myeloid leukocyte lineage.
Identifier: GO:0002573
Synonyms: myeloid leucocyte differentiation
Parent terms: is a leukocyte differentiation; is a myeloid cell differentiation
Child terms with annotated genes: monocyte differentiation (18); macrophage differentiation (54); osteoclast differentiation (67); granulocyte differentiation (33); myeloid dendritic cell differentiation (24); mast cell differentiation (2); mature conventional dendritic cell differentiation (5)
